# FOXP3 (forkhead box P3)

Organism: Homo sapiens
Source: ChEA3 tissue library, urinary
Content: genes co-expressed with the factor in samples of this tissue

Co-expressed genes (300):
RP11-320L11.2, AQP12A, RP11-101B14.4, RP1-317E23.6, DND1, HSPA6, RP11-266L9.4, DNAJA4, RBISP1, DEFA1, LLNLF-173C4.2, ARHGAP45, RP4-785G19.2, GS1-466O4.2, RBM38, HBQ1, RP11-77B22.1, ICOS, BAG3, CD7, RP11-561C5.4, CD79A, PTPRCAP, GZMM, LTA,
CDKN2D, VPREB3, SIRT4, TRAV1-1, ZAP70, TMCC2, S1PR4, NFE2, KIR2DS5, ALAS2, OR1E1, ICAM3, PHOSPHO1, TRAV8-6, CD3E, CYB5AP5, HBZ, OR2G6, CORO1A, CD79B, DNTT, IGLL1, TRAV2, TRBV21-1, SH2D1A,
DERL3, HBBP1, KIR3DS1, UBALD2, TRDV2, HBM, IRF7, RUBCNL, CCR7, RP11-34P1.2, IL21R, RP11-326C3.4, KIR2DL3, ARHGAP9, RP11-138A23.1, CD3D, SH2D2A, TRBV18, HSPH1, CARMIL2, SLC25A39, R3HDM4, UCP2, IFIT1B, EPB42,
AHSP, TCL1A, VPREB1, TRBV5-6, PTCRA, GUCA1B, JAK3, PGLYRP1, AC092651.1, SEPTIN1, FCHO1, UBTFL11, RUNX3, HBA1, TRAV3, HBE1, NUP210, RP11-805F19.4, HBB, DCAF12, LTB, XK, ZNF165, BCL2L11, NCR3,
CDKN2A, TRBC2, PTCHD3P2, SLC35D3, CD8A, RP11-216L13.16, IRF4, PIM2, RAG2, RASAL3, KISS1, SMAP2, PIWIL4, GPSM3, KRT8P36, NKG7, MTCO2P20, TBATA, TAGAP, LINGO3, SELPLG, IRF8, TLCD1, CD37, ACTRT3,
SH3GL1P3, TRBV2, CTSW, CD5, C11orf21, VAV1, GPR132, IGLV3-6, TRAV13-1, IGFLR1, CD19, CD247, DOK3, COX6A1P2, HBG1, MYL4, WAS, CTD-2278I10.6, PARVG, NRROS, CSH1, MKRN2, RP11-104G3.7, RPL32, CXCR3,
FGFBP2, POM121C, NCF4, TRAV41, POM121, TRBV4-2, TBC1D10C, TRBV19, CD52, AC016696.1, CDC20, TRBC1, BTK, H2AX, KLF1, SYVN1, HSPA7, RP11-831H9.11, F8A1, TRBV3-1, TRBV9, RAG1, PNPLA2, C3orf36, TRBV6-5,
ZSCAN12P1, CPA5, TMC8, FNDC10, GRIN1, TRAV21, MESP2, TRBV13, CRPP1, CD72, ADGRE5, EEF1A1P5, TRAV10, PPDPF, PMS2P5, CLDN9, CRTAM, RP11-760D2.10, KCNK17, FMNL1, CIZ1, DEFA4, CXCR4, TRAV15, NUP62,
CST6, LRRC26, RTP5, TRBV7-4, GRK2, SPAG8, HK2P1, DDX43P2, RPL28, TAP2, TRBV23-1, OAZ1, SIGMAR1, EIF2AK1, RP11-350O14.18, AC110615.1, ZNF296, SF3A1, CHAMP1, TSPAN32, PTPRF, EIF4A1P4, PPARD, KLF14, ARHGAP30,
SLAMF1, ZC3H3, P2RX5, IL2RB, NCKIPSD, RPRD1B, FNBP1, PLD4, LHB, TNPO2, RHCE, TCF7, F8A2, ZNF736P8Y, CH507-396I9.7, ORAI1, NRM, TRAV17, PYGO2, DCANP1, AC018738.2, HMGA1, PIM1, RAF1, KIR2DL1,
TAF7L, FAM117A, GATA1, RP5-862P8.3, RP11-401F2.2, AKT1S1, HMGA1P1, VPS37C, RP11-174O3.1, RP11-386G11.11, TRBV29-1, ZNF890P, GFI1, CRTC2, HEMGN, AC090498.1, ATP2A3, MED26, SP2, CD2, ALKBH1, PLAGL2, DIAPH1, TRAV26-1, ADIPOR1,
NPRL3, AOX2P, ACAP1, DNAJB4, SNCA, TBX21, ZC3HAV1, ATF5, MANSC4, CSNK2B, LIMD2, C19orf38, KEL, TGFB1, BIN2, ABHD3, SLCO2A1, PDCD1, HTATSF1P2, AC098831.4, FRS3, RP11-507F16.1, RAVER1, DPP9, ZC3H18
